Organism: Homo sapiens
Source: DSigDB
Evidence: approved drug, ChEMBL activity

Targets (4):
- ATXN2 (ataxin 2): Potency 14125.4 nM
- CYP1A2 (cytochrome P450 family 1 subfamily A member 2)
- CYP2D6 (cytochrome P450 family 2 subfamily D member 6 (gene/pseudogene))
- DRD1 (dopamine receptor D1): Potency 11220.2 nM

Compound: fluoxetine
